Organism: Homo sapiens
Source: LncTarD

Positively regulated targets (2):
- PAFAH1B1 (platelet activating factor acetylhydrolase 1b regulatory subunit 1): Parkinson's disease, apoptosis process(+);cell migration(-); PMID 33120262
- FOXA1 (forkhead box A1): Parkinson's disease, apoptosis process(+);cell migration(-); PMID 33120262

Regulator (lncRNA or gene): AK039862
